# beta-N-acetylglucosaminidase activity

Organism: Drosophila melanogaster
Source: Gene Ontology annotations
Aspect: molecular function
Evidence codes: IBA biological aspect of ancestor; IDA direct assay

Catalysis of the hydrolysis of terminal non-reducing N-acetyl-D-glucosamine residues in N-acetyl-beta-D-glucosaminides.

Genes annotated directly (3):
- fdl (fused lobes): enables, IDA PMID:16339150; IDA PMID:18303021; IDA PMID:1834255; IBA
- Hexo2 (Hexosaminidase 2): enables, IDA PMID:16339150; IDA PMID:1834255; IBA
- Hexo1 (Hexosaminidase 1): enables, IDA PMID:16339150; IBA

Identifier: GO:0016231
Parent terms: is a beta-N-acetylhexosaminidase activity
